# Proteins Involved in Insulin Resistance

Organism: Homo sapiens
Source: Enrichr library Elsevier Pathway Collection
Set type: genes taking part in a curated pathway
Resource: http://www.transgene.ru/disease-pathways/

Genes (81):
ADIPOQ ADIPOR1 ADIPOR2 ADRB3 AKT1 AKT2 ALDOB APOA2 APOC1 CCL2 CCR2 CD36 CEBPB CRP DGAT1 FABP4 FOXA2 FOXC2 FOXO1 GCG GIP GSK3B IAPP IDE IFNG
IGF1 IGF1R IKBKB IL10 IL18 IL1B IL6 IL6R INS INSR IRS1 IRS2 JAK1 JAK2 JUN LEP LEPR LPIN1 LPL MAPK1 MAPK14 MAPK8 MAPK9 MTOR NOS2
NOS3 NR3C1 PDX1 PIK3R1 PPARA PPARD PPARG PPARGC1A PRKCE PRKCQ PTEN PTPN1 RBP4 RETN RPS6KB1 SCD SERPINE1 SERPINF1 SIRT1 SLC2A4 SOCS1 SOCS3 SOCS6 SREBF1 STAT3
TLR2 TLR4 TNF TNFRSF1A UCP2 UCP3
